# McKusick Kaufman syndrome

Organism: Homo sapiens
Source: Enrichr library Rare Diseases AutoRIF ARCHS4 Predictions
Set type: genes associated with a disease
Resource: https://amp.pharm.mssm.edu/geneshot/

Genes (200):
ABL1, ADAM33, ADAMTS2, ADAMTS7, ADCY6, ADGRA2, AFAP1, AMOTL1, AQP2, ARHGEF17, ASAP3, BBOF1, BOC, C1orf198, CALD1, CALHM5, CALU, CAVIN1, CC2D2A, CCDC80, CCN1, CCN2, CD248, CD276, CDC42BPB,
CDH11, CDH16, CETN2, CFAP100, CFAP43, CFAP45, CFAP46, CFAP91, CKAP4, CLCNKA, CLIC4, CLXN, CNOT12, COL12A1, COL16A1, COL1A1, COL5A1, COL6A1, COL6A2, CREB3L1, CRIM1, CTNNA1, CYB5D1, DAG1, DAPK3,
DDR2, DENND2B, DNAAF3, DNAH12, DNAH6, DNAH9, DNALI1, DOCK1, DRC1, EFEMP2, EHD2, EIF4G3, EMILIN1, EML1, EVC, EXT1, EXT2, FAM81B, FANK1, FBLN1, FBLN2, FBLN5, FBN1, FGFR1, FHAD1,
FHL1, FKBP10, FKBP9, FRMD6, FSTL1, FZD2, GAS1, GAS6, GLIS2, GNG12, GPC1, GPR176, GPX8, HDLBP, HEG1, HYDIN, IFT140, IGFBP6, ITGB5, ITGBL1, JCAD, KANK2, KCNJ1, KIF13A, KIF7,
KIRREL1, LAMA2, LAMA4, LAMB1, LAMB2, LAMC1, LMO7, LOXL1, LOXL2, LRP1, LTBP2, LZTS2, MAGED1, MAGED2, MAP4, MARCHF10, MARVELD1, MEGF8, MKX, MMP2, MPDZ, MRC2, MRGPRF, MXRA7, MXRA8,
MYH10, MYL9, MYLK, NDST1, NFATC4, NTN4, ODAD2, P3H3, P4HA2, PAMR1, PARVA, PCOLCE, PDE4DIP, PDGFRB, PDLIM4, PDLIM7, PLPP3, PLXNA1, PODN, POFUT2, PRSS12, PTK7, PTPN13, PTPN21, PTPRG,
PTPRM, PXDN, RAB11FIP5, RAI14, RCN1, RECK, RPS6KA2, RUSC2, SAMD4A, SASH1, SCARF2, SELENON, SEPTIN11, SERPINH1, SFRP1, SH3BP4, SH3PXD2A, SH3PXD2B, SHROOM3, SLC12A1, SLC22A12, SLC2A10, SLC34A1, SLC39A13, SORBS3,
SPAG17, SPARC, SPATA18, SSC5D, SYDE1, TAGLN, TEAD1, TGFB1I1, TIMP2, TMEM47, TPM2, TRIOBP, TSPAN4, TUSC3, TWIST2, TWSG1, UMOD, UNC13B, VASN, VCL, VWA3B, WNT5B, YAP1, ZBTB47, ZHX3
